Organism: Mus musculus
Source: miEAA, miRTarBase mature

microRNAs (1):
mmu-miR-483-3p

microRNA set: Trp53-ps
